Relations of Homo sapiens RILPL2 in MSigDB transcription factor motif sets, through Pathway Commons

RILPL2 has its expression controlled by MAZ; SP1.